Organism: Candida dubliniensis CD36
Source: Gene Ontology annotations
Aspect: molecular function
Evidence codes: IEA electronic annotation

Genes annotated directly: enables, IEA (4):
CD36_20380, CD36_20410, TES15, TES1

GO term: fatty acyl-CoA hydrolase activity
Catalysis of the reaction: a fatty acyl-CoA + H2O = a fatty acid + CoA + H+.
Identifier: GO:0047617
Synonyms: acyl-CoA thioesterase activity; acyl-CoA thiolesterase activity
Parent terms: is a acyl-CoA hydrolase activity
